# Negative regulation of NMDA receptor-mediated neuronal transmission

Organism: Homo sapiens
Source: Harmonizome dataset Reactome Pathways 2024
Set type: pathway
Association: protein-pathway associations from curated pathways
Measurement: association by literature curation

Genes (21):
ACTN2 CALM1 CAMK1 CAMK2A CAMK2B CAMK2D CAMK2G CAMK4 DLG1 DLG2 DLG3 DLG4 GRIN1 GRIN2A GRIN2B GRIN2C GRIN2D LRRC7 NEFL PPM1E PPM1F

Link: https://reactome.org/PathwayBrowser/#/R-HSA-9617324
